# GO0043615 astrocyte cell migration

Organism: Mus musculus
Source: miEAA, miRWalk GO mature

microRNAs (1):
mmu-miR-122-5p
